Disease: cholelithiasis
Species: Rattus norvegicus
Database: Alliance of Genome Resources disease annotations
Description: Presence or formation of GALLSTONES in the BILIARY TRACT, usually in the gallbladder (CHOLECYSTOLITHIASIS) or the common bile duct (CHOLEDOCHOLITHIASIS).
Identifier: DOID:10211
Synonyms: Cholelithiases
Parent terms: is a gallbladder disease; is a biliary tract disease
Child terms with annotated genes: cholecystolithiasis (5); Gallstones (3)
Evidence codes: IEA electronic annotation

Associated genes (6):
- Cyp17a1 (cytochrome P450, family 17, subfamily a, polypeptide 1): implicated via orthology, IEA based on CYP17A1 (Hsa)
- Cckar (cholecystokinin A receptor): marker via orthology, IEA based on CCKAR (Hsa)
- Apoe (apolipoprotein E): implicated via orthology, IEA based on APOE (Hsa)
- Smad4 (SMAD family member 4): marker via orthology, IEA based on SMAD4 (Hsa)
- Cftr (CF transmembrane conductance regulator): marker via orthology, IEA based on CFTR (Hsa)
- Ugt1a1 (UDP glucuronosyltransferase family 1 member A1): implicated via orthology, IEA based on UGT1A1 (Hsa)

Further genes annotated to more specific terms (4):
Pot1b, Abcb4, Pot1, Pla2g2a
